Organism: Schizosaccharomyces pombe
Source: PomBase single-locus phenotype annotations

Genes whose perturbation gives this phenotype (49):
- ssr3 (SWI/SNF and RSC complex subunit Ssr3): ssr3delta (deletion, cell growth assay) PMID:37787768
- rpl4302 (60S ribosomal protein eL43): rpl4302delta (deletion, cell growth assay) PMID:37787768
- ago1 (argonaute): ago1delta (deletion, cell growth assay) PMID:37787768
- hsp3101 (glyoxylase III Hsp3101): hsp3101delta (deletion, cell growth assay) PMID:37787768
- cbp1 (ARS-binding protein Cbp1): cbp1delta (deletion, cell growth assay) PMID:37787768
- cti1 (Cut3-interacting exosome subunit Cti1): cti1delta (deletion, cell growth assay) PMID:37787768
- csx1 (RNA-binding protein Csx1): csx1delta (deletion, cell growth assay) PMID:37787768
- SPOM_SPBC1198.03C (uncharacterized protein): SPBC1198.03cdelta (deletion, cell growth assay) PMID:37787768
- ski3 (Ski complex TPR repeat subunit Ski3): ski3delta (deletion, cell growth assay) PMID:37787768
- bye1 (transcription elongation regulator): bye1delta (deletion, cell growth assay) PMID:37787768
- dsc1 (ubiquitin-protein ligase E3): dsc1delta (deletion, cell growth assay) PMID:37787768
- cdr1 (serine/threonine protein kinase (NIM1 family) Cdr1/Nim1): cdr1delta (deletion, cell growth assay) PMID:37787768
- idp1 (isocitrate dehydrogenase Idp1): idp1delta (deletion, cell growth assay) PMID:37787768
- SPOM_SPBC12D12.05C (calcium-binding subfamily carrier protein): SPBC12D12.05cdelta (deletion, cell growth assay) PMID:37787768
- sim3 (CENP-A chaperone, NASP family, Sim3): sim3delta (deletion, cell growth assay) PMID:37787768
- rps801 (40S ribosomal protein eS8): rps801delta (deletion, cell growth assay) PMID:37787768
- hem3 (hydroxymethylbilane synthase): hem3delta (deletion, cell growth assay) PMID:37787768
- ptc2 (serine/threonine protein phosphatase PP2C catalytic subunit Ptc2): ptc2delta (deletion, cell growth assay) PMID:37787768
- swd22 (Set1C-histone-H3K4 methyltransferase complex subunit Swd2): swd22delta (deletion, cell growth assay) PMID:37787768
- SPOM_SPBC17A3.05C (J domain-containing protein): SPBC17A3.05cdelta (deletion, cell growth assay) PMID:37787768
- prz1 (calcineurin-responsive transcription factor Prz1): prz1delta (deletion, cell growth assay) PMID:37787768
- pab2 (poly(A)-binding protein Pab2): pab2delta (deletion, cell growth assay) PMID:37787768
- myo52 (myosin type V): myo52delta (deletion, cell growth assay) PMID:37787768
- rsm1 (zinc finger C3HC-type containing RNA export factor Rsm1): rsm1delta (deletion, cell growth assay) PMID:37787768
- SPOM_SPCC794.15 (uncharacterized protein): SPCC794.15delta (deletion, cell growth assay) PMID:37787768
- wdr21 (WD-repeat family protein wdr21): wdr21delta (deletion, cell growth assay) PMID:37787768
- rpl4301 (60S ribosomal protein eL43): rpl4301delta (deletion, cell growth assay) PMID:37787768
- rpl2301 (60S ribosomal protein L23): rpl2301delta (deletion, cell growth assay) PMID:37787768
- rei1 (ribosome biogenesis protein): rei1delta (deletion, cell growth assay) PMID:37787768
- pvg5 (Golgi 4,6-pyruvylated galactose (PvGal) residue biosynthesis protein Pvg5): pvg5delta (deletion, cell growth assay) PMID:37787768
- SPOM_SPAC1F12.10C (NADPH-hemoprotein reductase): SPAC1F12.10cdelta (deletion, cell growth assay) PMID:37787768
- fep1 (Fe-sensing transcription factor Fep1): fep1delta (deletion, cell growth assay) PMID:37787768
- pku80 (Ku domain protein Pku80): pku80delta (deletion, cell growth assay) PMID:37787768
- ipk1 (inositol 1,3,4,5,6-pentakisphosphate (IP5) kinase): ipk1delta (deletion, cell growth assay) PMID:37787768
- rpl2801 (60S ribosomal protein uL15): rpl2801delta (deletion, cell growth assay) PMID:37787768
- pac2 (cAMP-independent regulatory protein Pac2): pac2delta (deletion, cell growth assay) PMID:37787768
- adn2 (transcription factor): adn2delta (deletion, cell growth assay) PMID:37787768
- rpl801 (60S ribosomal protein uL2): rpl801delta (deletion, cell growth assay) PMID:37787768
- SPOM_SPBC1604.03C (uncharacterized protein): SPBC1604.03cdelta (deletion, cell growth assay) PMID:37787768
- gpl1 (Gpl1-Gih35-Wdr83 complex RNA-binding subunit): gpl1delta (deletion, cell growth assay) PMID:37787768
- ski2 (Ski complex RNA helicase Ski2): ski2delta (deletion, cell growth assay) PMID:37787768
- rap1 (telomere-binding protein Rap1): rap1delta (deletion, cell growth assay) PMID:37787768
- dre4 (splicing-associated factor Dre4): dre4delta (deletion, cell growth assay) PMID:37787768
- mfc1 (transporter mfc1): mfc1delta (deletion, cell growth assay) PMID:37787768
- not2 (CCR4-Not complex subunit Not2): not2delta (deletion, cell growth assay) PMID:37787768
- psg1 (protein psg1): psg1delta (deletion, cell growth assay) PMID:37787768
- SPOM_SPCC191.10 (uncharacterized protein): SPCC191.10delta (deletion, cell growth assay) PMID:37787768
- rpl2102 (60S ribosomal protein eL21): rpl2102delta (deletion, cell growth assay) PMID:37787768
- SPOM_SPAC27E2.11C (Schizosaccharomyces specific protein): SPAC27E2.11cdelta (deletion, cell growth assay) PMID:37787768

Phenotype: increased cell population growth on maltose carbon source
A vegetative cell population growth phenotype in which cell growth is increased relative to normal in a medium containing maltose as the carbon source.
Identifier: FYPO:0005262
Synonyms: increased vegetative cell growth on maltose carbon source
Parent terms: is a increased vegetative cell population growth
